Disease: classic galactosemia
Species: Homo sapiens
Database: GenCC gene-disease validity submissions
Identifier: MONDO:0009258

Genes (1):
- GALT (galactose-1-phosphate uridylyltransferase): strong (autosomal recessive, Labcorp Genetics (formerly Invitae)) PMID:230400 PMID:22944367; supportive (autosomal recessive, Orphanet) PMID:20301691; definitive (autosomal recessive, G2P) PMID:1610789 PMID:1897530; strong (autosomal recessive, PanelApp Australia) PMID:2011574 PMID:27604308; 1 more
